Organism: Homo sapiens
Source: GeneSigDB
Tissue: Stem Cell
Study organism: Human
Platform: affy_U133Plus2
Source paper: PMID 19946333, SuppTable11

Genes (15):
BAP1, CAMK2D, DENND5A, GPR107, HLA-F, HMGXB3, IL15, MYH9, RNF115, RUBCN, SESN2, SMTN, SSR1, TBCD, TFE3

Signature: StemCell_Lambert09_15genes
Supplementary Table 1. List of 15 genes whose expression is changed in parental null p53 Saos-2 cells after 6 and 12 hours of PRIMA-1MET treatment
